# Pseudoaldosteronism

Organism: Homo sapiens
Source: Enrichr library Rare Diseases AutoRIF Gene Lists
Set type: genes associated with a disease
Resource: https://amp.pharm.mssm.edu/geneshot/

Genes (86):
- ABCC2 (ATP binding cassette subfamily C member 2)
- ACE (angiotensin I converting enzyme)
- ADAMTS2 (ADAM metallopeptidase with thrombospondin type 1 motif 2)
- ADRB2 (adrenoceptor beta 2)
- AGA (aspartylglucosaminidase)
- AGT (angiotensinogen)
- AMH (anti-Mullerian hormone)
- ANG (angiogenin)
- ASL (argininosuccinate lyase)
- C2 (complement C2)
- CACNA1A (calcium voltage-gated channel subunit alpha1 A)
- CCK (cholecystokinin)
- CD36 (CD36 molecule (CD36 blood group))
- CD4 (CD4 molecule)
- CEACAM5 (CEA cell adhesion molecule 5)
- CFTR (CF transmembrane conductance regulator)
- CGA (glycoprotein hormones, alpha polypeptide)
- CLC (Charcot-Leyden crystal galectin)
- CLCNKB (chloride voltage-gated channel Kb)
- CRH (corticotropin releasing hormone)
- CRP (C-reactive protein)
- CUL3 (cullin 3)
- CYP11B1 (cytochrome P450 family 11 subfamily B member 1)
- CYP11B2 (cytochrome P450 family 11 subfamily B member 2)
- DCN (decorin)
- DCT (dopachrome tautomerase)
- DMPK (DM1 protein kinase)
- FAU (FAU ubiquitin like and ribosomal protein S30 fusion)
- FBN1 (fibrillin 1)
- FURIN (furin, paired basic amino acid cleaving enzyme)
- GAN (gigaxonin)
- GLA (galactosidase alpha)
- HDAC7 (histone deacetylase 7)
- IL10 (interleukin 10)
- INA (internexin neuronal intermediate filament protein alpha)
- KCNJ1 (potassium inwardly rectifying channel subfamily J member 1)
- KERA (keratocan)
- KLHL3 (kelch like family member 3)
- KMO (kynurenine 3-monooxygenase)
- LOXL1 (lysyl oxidase like 1)
- LUM (lumican)
- MALL (mal, T cell differentiation protein like)
- MBP (myelin basic protein)
- MUSK (muscle associated receptor tyrosine kinase)
- MYC (MYC proto-oncogene, bHLH transcription factor)
- NEDD4 (NEDD4 E3 ubiquitin protein ligase)
- NEDD4L (NEDD4 like E3 ubiquitin protein ligase)
- OAT (ornithine aminotransferase)
- OCRL (OCRL inositol polyphosphate-5-phosphatase)
- OSR1 (odd-skipped related transcription factor 1)
- PAH (phenylalanine hydroxylase)
- PAM (peptidylglycine alpha-amidating monooxygenase)
- PIP (prolactin induced protein)
- POMC (proopiomelanocortin)
- PPL (periplakin)
- PRKAR1A (protein kinase cAMP-dependent type I regulatory subunit alpha)
- PRKN (parkin RBR E3 ubiquitin protein ligase)
- PTER (phosphotriesterase related)
- RAN (RAN, member RAS oncogene family)
- REN (renin)
- SCNN1A (sodium channel epithelial 1 subunit alpha)
- SCNN1B (sodium channel epithelial 1 subunit beta)
- SCNN1D (sodium channel epithelial 1 subunit delta)
- SCNN1G (sodium channel epithelial 1 subunit gamma)
- SEC24D (SEC24 homolog D, COPII component)
- SGK1 (serum/glucocorticoid regulated kinase 1)
- SLC12A2 (solute carrier family 12 member 2)
- SLC12A3 (solute carrier family 12 member 3)
- SLC26A4 (solute carrier family 26 member 4)
- SLC3A1 (solute carrier family 3 member 1)
- SLC7A9 (solute carrier family 7 member 9)
- SRC (SRC proto-oncogene, non-receptor tyrosine kinase)
- SRM (spermidine synthase)
- SST (somatostatin)
- STK39 (serine/threonine kinase 39)
- TG (thyroglobulin)
- TGFB2 (transforming growth factor beta 2)
- TNF (tumor necrosis factor)
- TSG101 (tumor susceptibility 101)
- TYR (tyrosinase)
- UBC (ubiquitin C)
- USP2 (ubiquitin specific peptidase 2)
- USP8 (ubiquitin specific peptidase 8)
- WNK1 (WNK lysine deficient protein kinase 1)
- WNK4 (WNK lysine deficient protein kinase 4)
- WWP1 (WW domain containing E3 ubiquitin protein ligase 1)
